MEF2B (myocyte enhancer factor 2B) (part 1 of 2)
Homo sapiens, TFLink, small- and large-scale evidence

Targets (6682):
ACTR2, CD34, GJA1, MYRFL, COL28A1, CNOT2, MS4A7, TTYH2, ITGB7, RNASEK, SPEN, SORBS1, KIF2C, EDRF1, NEURL2, THOC5, MPPE1, ZC3H3, ACSF3, ZNF577, GINM1, HSPH1, SLC41A1, AANAT, OXSR1,
FGD3, IRF8, MS4A1, CRIP1, PHKA2, STAMBP, FMO4, FMO5, HNRNPL, SLC9B2, COQ8A, RBM45, HSP90AA1, WDHD1, MSTO1, SLC25A32, CEP120, WDR7, LRRC46, VPS4B, PPM1F, FBXO3, GPR6, SELL, LANCL2,
MICU1, SNRPA1, ZNF222, NPAT, CNST, HAUS6, NDRG2, PEX3, NID2, ATG2A, ZDHHC6, OLR1, JMJD1C, ICA1L, PRH1, SIRT7, CD274, GNL3L, NKRF, NDUFC2-KCTD14, BST2, PRUNE1, HEATR1, ZFX, WBP2,
KLHL21, ZNF7, SNX3, EIF4A1, DHX33, LIPT1, TTC12, MCAM, TTLL12, RPL21, SLC39A11, TXNDC17, GTPBP4, SCRN3, DPP6, IL16, WDR5B, DNAJC25-GNG10, CEP44, AIFM1, YAF2, NAA38, TRA2A, PIBF1, CHCT1,
XPO7, LAMTOR4, ADSL, NUB1, SEC23B, DNAI4, POLB, PYHIN1, FSTL3, LRRC20, UBALD2, OMA1, CRYZ, TMEM91, CAMK1D, MEF2C, ULK4, CREBL2, NOL9, NDUFAF7, MMADHC, EPHB1, CHD1, GNA15, PARP2,
KCNMB3, SPOPL, EFNA3, SLC19A1, RGS18, PXMP4, DAZAP2, SMARCAD1, SPARCL1, IGLV2-23, BTBD19, PPP1R15B, PTPN7, ZMYND8, PBK, AKIRIN1, TMBIM6, INTS6, MED17, DRG2, GPR132, CSNK1A1, LMO4, AHCY, RAPGEF1,
ORC4, GOLM2, PHF14, RPL17-C18orf32, EP400P1, PEX12, TOB2, BRD2, KMT5C, NPHS1, FIBP, MDM4, PRKD3, PRND, CSRNP2, GSDMB, RPL22L1, BCL10, RABEP1, C18orf32, SAMD12, UBE2R2, PADI2, MCCC2, API5,
IGKV5-2, ABCA8, IQCH, STPG2, CCDC159, GUCD1, ID3, RSPRY1, PPP1R14B, TRAJ53, DFFB, CCDC12, RASSF2, UBE2M, TBXT, MTLN, MAGOHB, CNOT6L, LPCAT1, DEAF1, ZNF622, OGG1, TXNDC12, PPP1R3D, SND1,
CYP51A1, NDUFB6, SMARCA4, CDC5L, MT-ND4L, BLOC1S5-TXNDC5, PVRIG, CYBA, CBLL1, TAP1, TAF1D, IGLV3-19, MSH5, ZMYM2, U2AF2, GPATCH3, RBL1, PHPT1, APMAP, IRF3, STIL, PRKCE, LENG8, MIDN, JUN,
FOSB, ALG3, CD180, KLHL30, SP100, BDNF, H2BC18, GPR141, PSMG4, DNASE1L3, C2CD2, ST14, FAM43A, GCLC, TLR6, DNAJC7, MRPL48, UBR2, BAG3, CCDC18, C10orf71, NCBP3, GTF2H1, ENAH, TUBA1A,
XRCC6, EFCAB11, HCFC1, PLEKHG1, PNOC, CDK2, RPLP2, PCDH9, OGDH, TOP1MT, MITF, TFAP4, PTGES2, AFAP1L1, GPSM3, YTHDF2, COX6A1, TUT1, TPD52L1, ENOPH1, EPB41L4A, ERG, ATIC, TMEM184B, SLC1A2,
CLCC1, MRPL41, GRINA, RNF130, PPP2R5E, CCDC106, KIAA1217, ZNF549, RGL4, FUBP3, ERAP1, ERI2, DNAJC16, UNC5A, ZNF296, STAT3, MRPS35, DBT, RNF11, POMP, NDUFAF1, PAG1, HAX1, PRMT7, PAIP1,
ARL14EP, TTLL11, BCAS3, NTMT2, CIP2A, ATG12, LSM4, BMI1, PRPF40B, RBM17, SNX24, DNMT3A, CNIH4, GLUL, HEXIM2, FAM53C, GDPD1, CPEB1, GTF2A1, GFM1, RO60, POGZ, LTA, SF3B3, DOK7,
MKRN2OS, ADCY9, TCL1A, ZNF830, SLC1A1, HCFC2, NKX3-1, ZNF608, ANGEL1, NFYC, IMPDH2, KLF2, COX6C, PRDM10, PAK6, SFR1, NUP160, TTLL5, ZNF226, DDX11, ARFGAP1, BOP1, TRAPPC2, UHRF2, LTO1,
NOP14, ZNF775, CPAP, CHORDC1, NIP7, BMPR1A, G6PC3, BAZ2B, SLC7A6, MED18, FOXO3, ASF1B, PAX6, AQP1, IL31RA, ECHDC2, NPLOC4, PLEKHA7, NXPH3, CDC16, DAAM1, TFDP2, SLC39A6, ZHX1-C8orf76, SHLD3,
AGBL5, CD70, ITGA4, TBC1D10C, TSPAN4, GPLD1, C16orf89, REV3L, PCBP1, DENR, COA1, RASSF5, NFKBIZ, CDC50A, GEMIN2, KRAS, PAPOLA, SLC22A11, MYOM2, AIRIM, SVIL, FAM117A, RHBDD1, PRC1, MED12L,
NDUFV2, GGACT, PITPNC1, RMI1, NPRL3, C1GALT1C1, ALG8, MAN2C1, CD81, TPCN2, DOCK2, PLEKHG2, MATR3, ILF2, ITFG2, KLF10, FASTKD2, ATAD2, HELZ, GTF3C2, DCAF11, ZNF638, TAS2R14, NSMAF, FZD1,
TMIGD3, CSH2, TRIM69, ARMC8, SLCO5A1, ARL11, LAMC1, NONO, UQCC6, SEC22B, ZEB1, MYOM1, TMEM271, ZSWIM8, GSDMD, RNF145, MTREX, NR4A1, LSM6, FIBIN, NOSIP, SGO1, ARHGAP24, CSNK1G1, LGALS8,
MIA3, TMEM126B, NDUFA2, SMAD7, PILRA, POLN, POLA2, GUCY1A1, GEMIN8, MMRN1, HYLS1, WTAP, CDK7, TCHP, TMC4, COIL, GABRA5, RP9, CP, CCNT1, ZNF33B, C11orf24, LAIR2, GLRA1, MSH6,
CCDC183, VAMP8, TOMM5, C12orf42, GABRA6, POLR3G, CEP85L, KLF5, MCM6, FOXRED1, KRABD3, LIPC, RAD23B, PKN1, SRGN, MALSU1, DNAI3, AIM2, ZNF518A, EPHA4, ACAA2, LSG1, TMEM39A, TUBA4A, DXO,
UBA7, TARS3, DCAKD, ZNF800, TRIM23, SUN2, OSBPL11, PIP4P1, ITSN2, STAG2, TP53I11, BLOC1S1, ELP1, BLMH, SUCLG1, CD79A, POC1B, TRMT44, TESK1, MREG, NENF, ACAP1, IGLV3-25, LHCGR, ITPK1,
RNF166, CDHR1, MTMR3, ZNF781, ANO10, IQUB, SRP68, HES1, CEP83, FAM234A, ANKRD16, ARGLU1, RASSF3, KLHDC9, CEP128, PIGU, HNMT, G3BP1, TIMM23B, EHBP1, SNIP1, AFTPH, CFAP57, ATXN7L3, TMEM9,
TMEM248, VCF2, ZNF292, PCDHB10, APEH, DENND10, GOSR1, MIA2, HYCC2, GLYR1, ABI1, BGLAP, SIDT1, GTF2E2, GABARAPL1, TRAJ40, CPNE1, RHOBTB2, RRAS, IL3RA, ADNP2, MAP3K4, SEZ6, GFI1B, NIBAN3,
CLPTM1, TXNIP, ZCCHC7, SDE2, GTF3A, FAM13A, PDCL3, ACAD9, ORAI3, POLD1, AOX1, SLC9A5, CSNK1G3, MTUS2, CTR9, RWDD1, STK4, BICD2, CMTM2, UBE3B, KDM4B, ZFR, TGIF1, MITD1, SNX12,
SLC39A10, ACYP2, DHX32, PSMC3, CAPN12, CFAP298-TCP10L, ZHX1, NLGN4X, PDSS2, CDIPT, STX1A, TRAJ49, WDR83OS, TNFSF10, EYA3, TRAJ7, POFUT3, CLEC17A, ZFHX2, TRIP4, LTB, KIF9, NECAB3, NEMF, LCP2,
CCDC191, AURKB, ZNF654, GORASP2, GH1, RALGAPA2, GBE1, POLR2J, KRT85, RPSA, PPP1R3G, RSAD2, CDIN1, GALK2, FADS3, EFCAB13, MGST2, PARP6, BBX, FNDC3B, NUDT13, IST1, FBXO24, EMC7, TUBA8,
PROX1, TYW2, DYRK4, XPO5, SYT17, MRO, ECI2, GSTA4, SYT7, SHISA9, PRKAR2B, BRD10, CCDC59, STK11IP, HUS1, POLR3B, KIFBP, PCMTD1, FILIP1, TBL1X, NPW, CDK11B, TADA3, TRAF4, ZNF598,
CCN2, FNDC1, PIK3R3, COPG1, ADIPOR2, FAM78A, INO80E, SLA, LARP1, PHF11, MOG, CD84, LSM2, ZNF816, DNAJB14, ATP8B3, CEP250, VRK3, KDM5C, USP49, CLN8, RMND1, ADGRD1, MED23, EXOSC4,
UQCC4, HMG20B, RHOF, MNT, SYNE1, EXO5, NKAP, PLA2G4C, LY96, MLLT3, ACKR3, HHIP, SRGAP3, AKAP8L, ZNF865, HSF2BP, ARRDC3, FKBP15, KNL1, TIMM44, SLC35F1, WIPF1, RAD54L, CDKL1, TMEM205,
PSD4, MADCAM1, CD55, PLK1, RAD50, COA8, PNPLA1, RASGRP3, NEURL1B, PTRHD1, AHCTF1, LYVE1, MYO7B, BLK, EBF1, ESPNL, ZFAND3, ECE1, DIS3, POLDIP3, LSR, RBAK, PLD6, B3GALNT2, TMPRSS3,
ARHGAP26, NSL1, CAND1, AGGF1, KLHL12, ABHD13, ALDH16A1, MLST8, LRRC47, SLMAP, RNF187, PIDD1, LAMP1, TBXA2R, LRRC17, MTHFR, PLS1, POC1A, YJU2B, MLH1, CCNA2, GALNS, PIGO, CNNM2, GRAMD2B,
ZBED8L, SYBU, GCH1, MBD4, RNF157, CCDC7, C6orf52, ZNF276, COASY, SYNE2, NR3C1, CKLF, ALOX5AP, CCDC192, NAE1, TUBA4B, RDH10, UBL7, SERPINI1, PIGX, DARS2, TCF25, FBXL9P, CCSER2, STARD13,
SEPTIN8, ADAT3, NT5DC4, FKBP14, SRSF1, KDELR1, DNAH7, RNASEK-C17orf49, USP3, ZNF225, PDXDC1, MBTPS2, MBLAC2, DEGS1, SENP2, SLC35A3, TAFA2, PSMB1, URB1, EID2, ZNF24, HIKESHI, ZNF623, RIC1, MLLT10,
TMED2, CNKSR2, FAM204A, KLHDC2, NDUFB7, RRP1B, LMAN2, LAIR1, PHLPP1, FBXW7, B3GAT3, BRD7, EED, NSMCE2, DDB1, FERMT3, DPM2, DNAJC25, NUP214, POFUT1, DUSP28, KBTBD4, IBTK, C2orf76, CAB39,
PISD, SLC25A53, TSACC, UGGT1, FHOD1, AGO2, SIRPA, KDM2A, TELO2, SPHK1, ZC3H4, FAM120B, RGS3, PLCXD1, MTMR9, PFKL, COMMD2, HSPA1A, RIPOR2, RNF123, RAB39B, SLC2A1, SPG21, HSCB, FEM1A,
TTC9, TRAF3IP3, INPPL1, NUDCD2, COMMD3-BMI1, CD74, GPR34, UPF2, RNF114, PTPN22, DAPP1, KLF16, ERVK3-1, CGA, ESYT2, BLNK, SS18L2, ATF7IP, CHEK2, USP32, CLNK, ZNF561, IGKV1-8, CYB5R3, GK,
UBE2A, BORCS5, RAB5IF, ERF, MYBBP1A, FRA10AC1, CABIN1, SEMA4A, MAP2K7, SIAE, MED22, RAB11FIP1, AKR1B15, CYP2J2, MEIKIN, HADHB, KYAT1, CNOT11, FLAD1, CELF2, DBI, CKAP5, MRPS33, AGRN, TRIM56,
ABCC1, SORBS2, COPZ1, TPM2, CCND3, WDR83, INTS10, INSIG1, APBB2, ZNF764, BTRC, LDB3, MCRS1, OTULINL, PDCD1LG2, DBF4B, CHM, ECT2, TERF2, GBGT1, N4BP1, PSTPIP1, PAN3, SERPINA9, PPP2CA,
THAP10, CD82, MRPL21, NFYB, PSMD4, PIK3R5, ZNF568, DENND1B, CFAP44, TRBV29-1, ABCA6, HERC4, RACK1, TRAM1, CHML, HECW2, SCIMP, CKAP4, MND1, GATB, EML3, UBE2N, PDZD7, NUSAP1, RUBCNL,
ANGEL2, BATF2, KANSL2, DERL1, SPC24, FKBP5, ZKSCAN2, CTNNBIP1, HJURP, PDXK, LCOR, SMG5, IMP4, TRPV3, NAGLU, H1-4, SNRPC, CCAR2, LCK, SLC35E2A, DCAF6, MTSS1, AKAP3, KDM4C, RPS19BP1,
SLC15A4, TRNAU1AP, TAS1R1, PLEKHM2, ANXA4, DNAH1, CDC25B, ESR2, OTULIN, MIDEAS, IGLV7-43, KANK2, VPS37B, ARHGAP4, LCN8, NRP2, BMP1, SNAP47, TOP3B, WDR74, CNIH2, ZBTB43, QTRT2, ITGB8, ATP6V1A,
NUTF2, PATZ1, HAVCR2, SMUG1, NUCB2, FMC1, RGS22, DNAJB2, CFAP97, FBXO15, NUP93, TCF12, DDIAS, ZNF528, GRSF1, HSPA14, EIF6, MRPL57, IFIH1, SSBP1, FTHL17, MICOS13, PAN2, SPAG17, NR4A3,
FARP1, USP12, COA6, ACADM, HCK, TMEM101, PGM2, RAB5A, ACO2, RPL24, DNAJC17, CASP8, RPL6, CNIH3, SACS, RRS1, ZNF700, E2F4, NASP, GATM, LDLRAP1, DNAAF6, JRKL, ACP3, PTCH1,
LPP, ITGAM, PALM, FSBP, WDFY4, SLFN13, PILRB, CLUH, MFAP1, GPR146, STOML2, BZW2, APAF1, ZNF484, ZNF580, MRPL22, RPL26, NSA2, H2AC14, TSNAX-DISC1, ANKRD1, HEMGN, GM2A, C15orf40, USF1,
MTPN, GON7, SLC35F5, FPGS, CPVL, CHRM1, ARVCF, SFI1, FLI1, PDP1, HINT1, CEP112, PANK2, EDEM1, COQ10A, PAK2, ZNF395, SH3RF1, ARHGAP30, MGME1, LUC7L3, RAD1, ZER1, HMGN4, ZPBP2,
GSDMC, UBXN4, CRBN, HSD17B12, POLA1, CASP1, TSPAN3, TXNRD1, RIPOR3, ATXN1L, PTBP1, KLHL6, MAGEH1, PHKB, UBA1, RRP8, NAA15, FGF9, SS18, ZFP36L2, ARIH1, SEMA5B, SPC25, IRS1, WDR5,
AQP7, ARID3B, NBR1, PLAA, LYL1, DIS3L, ARHGAP21, ZNF33A, TRIM22, NFX1, PIK3R6, TRIM33, MYOCOS, NDUFS3, PSMA1, TCEA1, NCAPH, GYS1, H1-1, CTBS, ADGRA1, GTF2F2, NFE2L2, UCHL5, CAST,
LRRIQ3, DNAH12, KTN1, LONP1, FGD4, CHN2, PPP6R3, HDAC9, CLDND1, COMMD6, SELENOH, TACR2, SNX1, CEP95, SLC35F2, COX17, SLAMF6, RUSC1, ARID5A, EIF5B, CFAP20DC, PGD, ARMC3, ODAD3, C1S,
BLTP2, SPAG4, ATPAF2, RCC2, FASTKD1, LRRK2, UBE2Q1, HLA-DQA1, SNRNP200, JCHAIN, PIK3AP1, GAN, TIMM23, AURKAIP1, FBXL5, SMAD3, GXYLT1, INPP5F, CACNB4, GHRL, FBXO46, STX12, PSMD6, STARD3NL, SPRTN,
ZNF23, LMO7, MTNAP1, CENPW, DUS2, MRPL38, LRRC42, CLN6, GCNT2, TXNDC16, TLN1, PAAT, ZNF384, MDM2, RPAIN, KLHL18, AP5M1, MELTF, TENT4B, CPT1A, PLEKHM3, PSMC1, BCLAF1, ERCC4, HEBP2,
RHEB, NDFIP2, RPS19, FPGT, PORCN, CEACAM19, MDGA1, TMEM165, MAP3K8, TRAJ54, KRTAP12-3, PIGV, GBP4, ATP11C, STAM, MFF, EPB41L2, TAF1, TRERF1, TM7SF3, KLF7, CUX2, TIA1, PSMB3, PRR4,
THSD4, DAAM2, SBNO1, TMEM37, EMC8, DRAM2, TLDC2, COL20A1, ALB, PKIA, MAP3K7, WWC3, MAK16, ATP5MF, GPR137, MCL1, ISLR2, AKR1A1, FAM3C, RND3, CIAO2A, PUSL1, CCDC33, SPMIP7, NBAS,
SMAP1, YPEL5, MAP3K5, XPNPEP3, RBSN, TPMT, FTH1, ZNF589, RALBP1, NCDN, EN2, ZNF821, TAB2, TOLLIP, HLA-DPA1, ZNF782, ZNF79, STXBP5L, TRMT112, PRR5L, TAL2, RARRES1, S100Z, PHKA1, ANAPC13,
TANK, GNB4, CCL4, TET3, COQ6, EPB41L5, MTOR, COLEC11, SPHK2, SETD9, CSK, TAF4, MAGOH, PEX11A, BIRC2, COA5, NKTR, PGS1, MORF4L1, RNFT2, HOXB3, BBIP1, BAZ1A, ATP6V1G2-DDX39B, VPS13C,
GCN1, FRRS1, SRXN1, BCL3, FGFR1, CENPU, EGLN3, SLC35D4, TCTA, STAT2, PARP9, ICAM3, C5orf34, PYCR1, PKD2L2, TENT5C, SNX29, PLXDC1, MRPS14, KCNMB4, DCBLD2, METTL5, TIMM10, LATS1, DHX16,
PTOV1, HSP90B1, SUN3, PRKAG2, CWF19L2, CDC20B, PLCB3, ADPRS, FEZF1, CSAD, TMEM9B, C5AR1, NRSN2, MYO18A, IKZF1, JUP, LY9, CFL1, CHMP7, ALDH3A2, WASHC2C, PYM1, CCDC93, RTN4R, SREBF1,
PPTC7, ADGRG1, CDK4, SRRM2, DOCK9, CTSB, AXL, ABCB7, TOP2B, TBCEL, MRFAP1L1, APBB1, TENT5B, TTBK2, F8, CTH, RHOB, PSMD14, EME1, CSNK1D, ARPC3, CYREN, PPP1R42, PSMB8, MANEA,
GTF3C5, PXN, MTF2, CPD, SLC2A13, RIOK3, SLC67A1, VPREB1, SNAPIN, ARMH3, SYMPK, ACTR3, CLASP1, VSTM4, CALM3, LBH, TAF1B, M1AP, MED16, CRLS1, ACAP3, ARFIP1, RPL7A, TG, DORIP1,
ZNF177, CNOT8, FHIT, DET1, CEP104, ANKRD13D, COQ4, TAB1, CGGBP1, POLR2B, DISC1, BAG6, CXCR4, UBL3, ALG5, POLR3A, FCRL2, CHCHD3, WDR12, VPS36, ST6GALNAC4, DKK2, CCHCR1, DYRK1A, COX4I1,
ARB2A, TRAPPC6A, PRPF3, JOSD2, GNB5, CUX1, RPL8, SASH3, RIC8A, CLMB, FAM120A, ZNF329, RCOR1, IRF7, DLG4, EVI5L, KCNH8, SRSF5, ATXN2L, CSNK1E, KIAA0753, CTDSP2, ZNF687, FANCG, INTS12,
CCDC186, DOCK11, FAM185A, ZNF365, DYNLT1, MEA1, GABRB2, THEM4, PTGES3L, ZBTB25, KCTD15, ATN1, DPP8, PTPN6, CNOT9, GLCCI1, MCTP2, AKAP7, GLI1, USP53, SLC7A6OS, SH3BP5L, ZBTB20, PCED1A, PABPC4L,
TINAGL1, MFN2, FAM111A, HDAC6, ERLIN1, KAZN, SPIN4, NRM, KIAA0319L, HBS1L, STPG1, ATR, KIAA1671, PCYT1A, PCM1, ESCO2, SERAC1, CCL4L1, ATP5F1E, IKZF2, PLPBP, SLC2A5, KIF11, TPST1, FAM218A,
DDX41, TMEM42, PLD4, BCL2, PNKP, ATP5F1A, PDXP, TRIM46, ANKRD63, TEX9, ZNF680, ARID1B, UBE2D2, PTP4A2, CDK12, NPM2, CDK5RAP2, AHSA2P, MYD88, TRMT11, TRBV13, CTNNB1, TWF1, GPR183, RUNDC3B,
P4HA2, FHOD3, LIFR, MPDU1, HAUS2, ELMO1, GYG1, ZNF436, SLC25A10, SPDL1, SULF1, CTSZ, TFEB, CDH19, NEURL4, CEACAM21, NPNT, FBRS, TPRN, CAPZA1, MFN1, THADA, COMMD4, SHPRH, NDRG4,
FGF1, ART1, CCL5, NOL8, WDR75, MPV17L2, ESPL1, DCN, MYEOV, PHIP, POU6F2, ZBTB26, ABI3, ARMC1, PHC3, PCNX2, C1QTNF1, RBM39, CTNNBL1, SUPT20H, KIF20A, RPL29, RNF41, JAK2, PPP2R5C,
AREG, KCTD1, NUMBL, LDLR, ATF5, RPL27, GOLIM4, ATP6V0A1, FKBP8, KAT2A, NDUFA7, SLC33A1, B4GAT1, UCK2, SCNM1, GPKOW, TAB3, CUL5, TBPL1, SLC3A2, SMIM26, RASD2, AFG1L, MEGF8, CFAP96,
ZNF148, PDCD2, MBNL1, ATXN2, IER5, SNRPB2, NDUFAF4, SRSF10, PIGK, NAA16, TCERG1, TRIB3, HMGCL, DBNL, PLXNA2, OSGIN1, SLC31A1, TSPAN10, ERMN, NEDD4, ACSS1, DLC1, ANXA3, WDR26, EIF3H,
NUDT19, DFFA, APH1B, NOX3, EIF2S2, GPNMB, XXYLT1, TRAJ32, MAP1LC3B, MGAT3, AHSA1, SUB1, GNB3, PARVB, LINC02898, UBE2D3, PET100, RTN2, ARID1A, ATP6V1D, MX2, MYCBP2, BABAM1, NAA20, HNRNPUL2,
RPL28, DDX39B, LRRC34, YBEY, UST, ZCCHC2, RBM5, RSPH3, TNFRSF11B, TOMM7, PAK4, NME5, ZBTB44, ERCC5, DOCK7, TNFSF9, PLAGL1, HERPUD2, ZNF213, PRKAB1, CDV3, RABIF, TNF, KIRREL2, APOBR,
PARK7, GPER1, TMEM187, PEX6, RGS10, R3HDM2, BCL2L12, BET1L, ZNF232, CCNI, SERF2, RBM22, UQCC2, SPTLC1, IGHMBP2, RAB30, SLC30A5, CFAP276, EMC4, ACBD5, NOTCH4, P2RX1, FOXN3, NAB2, RPS3,
RPA3, AMACR, LPGAT1, CLEC7A, ETV6, RNF43, ADRM1, ZNRD2, TSHZ1, SLC39A1, PBRM1, SP1, GTF3C3, CCL3L1, GTF2H3, KLHL42, MGP, KASH5, DSTN, TENT4A, ANKRD49, PDS5B, ZNF236, CANT1, MTA3,
C5orf46, STT3B, PLBD1, CTNND1, DCAF7, SORL1, HOOK2, CSF2RB, YTHDF1, TMPO, TUBGCP6, IFNGR2, ZNF221, ZPR1, PEX13, PRMT1, EIF2B3, BNIP5, MGRN1, GTPBP1, IL18R1, ZNF451, RPS6KL1, UBP1, TAPBPL,
TTC17, ZMAT2, MAP2K6, ZMAT5, SNRNP40, NHSL1, TMEM214, ZAR1L, POLR3F, C19orf47, RTEL1, C2CD3, AZIN1, TGDS, N4BP2, SBF2, FAABTP, ARHGAP45, TOR3A, ADCYAP1, NACC1, CYP39A1, BACH2, LIMD1, GSTM4,
CEP57, TNRC6B, MSL3, CDCA7L, ADAR, TESPA1, SERPINB1, BICRAL, RNF185, SKAP1, SP110, NMRAL1, PAM, PLPP1, WDR24, MORF4L2, CCNL1, TCAP, JADE2, H2AC25, CYP1A1, CDK8, CCL22, ARID2, SLC35A5,
ENPP1, PSMD5, C2orf68, RPL27A, PPP4R3B, MED24, RNF6, SLC18B1, PIGH, ZNF710, FBXO10, TENM4, MEIS2, CLEC4A, ITGB2, LARS1, SLC25A15, RNASE4, ZFAND4, MAP1S, ASAP1, CD1C, KLHL9, EXOC5, P2RY12,
U2SURP, DOK3, SELENOK, HMGN2, PEBP1, BCL6, IL5, MARCHF1, PTEN, DLAT, MS4A8, EXOC3, NAV2, ECHDC1, GBA2, EIF3D, SLC35A4, CR2, AP1M1, PGM2L1, LARP4, SLC38A9, PLS3, CYP27A1, TMEM80,
IFNAR2, OBI1, VTA1, PCDH12, NOCT, TXLNG, TMEM170A, INO80C, GSPT1, CARD8, SPINT1, PTPN11, NT5C2, WDTC1, TMEM242, VWA2, KIF13A, DNAJB13, TRBC1, TMEM250, REEP5, ARID4A, STIP1, CORO1A, EEF1AKMT4,
EIF4E3, SERPINF1, NCOA5, ELL3, MAPK1, DEPDC5, ATAD3A, DNAAF10, CREB3L2, BTBD3, MAP4K2, RIPK4, GREB1L, LNPEP, PACRG, TRMT1, BSCL2, ANP32B, AP2B1, SETX, TATDN1, SEC31A, SNRNP70, LRRC56, HIBADH,
LUC7L, FANCA, FCRLA, AP4E1, TMEM60, TIMM21, ERP27, MTM1, H1-5, DCAF8, SNX19, PRDX5, KLHDC3, SMAP2, RSRC1, SOX18, FRMD4B, NR2F1, CDC123, FAIM, BTBD9, CAPS2, ANAPC11, JAK3, MRPL51,
MAP3K12, CERS4, ANO8, H2BC17, DOCK8, UBE2V1, MRPL10, GRHL3, GOLGA3, SLC22A4, LCP1, ABCA10, GATA4, RFLNA, GARS1, METTL8, AHI1, ATP13A1, CREM, SMARCD2, ALG13, CHST10, LRTM1, RWDD2B, DSCAML1,
CAND2, TCFL5, MCM5, COX5B, EFTUD2, TOMM40L, TRAJ28, ME2, ZDHHC16, TMEM130, MVD, PNPLA7, TMEM69, KCNIP2, ARHGAP1, KCTD10, CCDC154, PRCP, NUP107, RAD21, TRUB2, TDRD3, PLEKHG3, TAF9, LZIC,
DENND2D, ZNF460, TPK1, MIEF2, DDR1, SLC39A3, CHI3L2, FCRL5, SPPL3, ABCD2, VARS2, SLC27A2, FAM220A, TSNAX, IGLL1, RTN3, FHL1, LSM5, CCDC88B, APPL2, DUSP15, NIBAN1, XAB2, TRMT6, INPP4B,
PLLP, MAML3, ETFB, PCBP2, SLC16A3, EXOG, KLHL23, CRAT, LITAFD, AIMP2, ARRDC4, PTAFR, RC3H2, TMEM116, STX10, SAE1, KLHL28, DMTF1, AFG2B, SNX5, ZDHHC21, RTF2, TDP2, ADGRE3, ARRB2,
MAP2K5, RPS9, ST3GAL2, TLK2, RUNX1, SMG8, RNASE6, ZNF76, OSBPL9, BCAP31, MRPL35, AQR, FBH1, TACC3, TFG, IQSEC1, PYCR3, H3C1, LYPLAL1, SH3TC1, NREP, BBS10, RARG, KCNJ11, SLC41A2,
SMG7, STAP1, SAMD9, ABCA1, DYRK1B, ALDH3B2, MRPL24, ZNF709, RNF10, ARHGEF3, ALDOA, SNX8, TSLIG1, CLOCK, REXO5, ABCB9, SIRT3, GID8, ZNF430, ABITRAM, PIAS2, BRIX1, MEF2B, RNF212B, KANTR,
ELK4, TMEM243, PARP12, MOSPD1, RPS26, FRY, HSD11B1, IGKV1D-8, RASGRP2, ABHD17C, CSTF1, CLEC2D, LAX1, UTP6, NKG7, PCSK7, CYTH1, AMMECR1, SLC7A7, NLRC3, FBXO33, ARHGAP27, NF1, PXT1, P2RX5,
FIRRM, NDUFC2, PIK3R2, SRF, DPY19L4, RIPK2, ARL1, EMX2, CFAP300, PCID2, SNU13, FAM81A, HDLBP, ANO6, AFF3, OAS1, CFAP70, FICD, SHQ1, OTUD1, RIPK1, DCAF12, CFAP418, PPARA, INO80,
UMODL1, RINT1, EIF2A, ATOSA, VPS39, TPM3, APBB1IP, MPP1, PIN4, F2RL3, FGD2, BNIP1, ZNF573, KNSTRN, SLC25A36, DDAH1, PLSCR1, NR1H2, MORC2, PTPRB, TRIM5, MYBPH, H2AX, ERICH6, RIMOC1,
HAGH, AP4B1, BOD1L1, CDK1, ZNF878, TMEM245, LMCD1, CR1, KCTD5, RAP2C, MGAT5, JAML, JAGN1, LRRC8A, POMC, TMEM198, ZMYM5, PRUNE2, NADK, ST13, IFT56, SLC9A6, FARP2, ZNF674, MYRIP,
KCMF1, NLN, PGM1, SYS1-DBNDD2, POLR2I, SRRT, SNTG2, ENTPD4, AFF4, CSDC2, CHRAC1, SPOCD1, SCAPER, TBC1D1, ZMYM4, KPNA3, SATB1, PAK1, RBFA, ZNF569, SOCS3, KIAA0319, RCSD1, COMMD3, GPR180,
ZEB2, ANXA6, PIKFYVE, CENPT, MMP20, PTPN13, SLC46A1, KRTCAP2, PRSS23, VCF1, ZNF669, AKAP11, CD72, ZNF576, TARS1, CEACAM7, HMBOX1, THAP1, SLCO6A1, SGMS1, MDH1B, RNF213, ADAM10, GADD45B, OSER1,
ZNF286A, RHCE, FAT1, CAP1, GSTP1, CRACDL, BCAT2, EPN1, ZNF850, NIN, PARP1, MYL5, DERL2, DCLRE1C, GNGT2, IGF1R, TEFM, ZBTB18, GABPB1, STK40, PITPNM2, CADM1, LCN15, TGIF2-RAB5IF, INPP5D,
CCT6B, PHF24, HLA-DMB, COL9A2, ACOT9, UBC, PRKRA, CDC20, FUNDC2, ZNF740, DBP, DRC7, UBE2H, IFT25, SYNE3, ATL2, LGALS3, ALKBH8, ELL, ANKRD11, DMAC2, RPL36A-HNRNPH2, ZNF516, PIAS1, H4C1,
LMBR1, GPHN, S100PBP, INTS2, PNRC1, TACC2, DRC8, KMT2D, BTF3L4, ZNF397, MTR, SLC20A1, ROCK2, MCC, TMEM229B, COX15, EEPD1, PABIR2, LSM14B, RBFOX2, TXNDC11, NAA35, PSD3, ATP5MC3, SNRPB,
CD109, GLDC, COL1A1, TIMM22, MTMR4, NTRK1, RTP1, NUMB, KLHL20, ABT1, UNC79, UBB, BKGD, LILRB1, ALG9, ZC3H7A, SEC16A, LEFTY2, MCEE, KIAA0930, FYN, OPA1, CENPP, COL4A2, EEF1A1,
UQCRH, ADD3, CEP350, PIH1D2, PLGRKT, ATP2A3, NUP37, INTU, ZFP64, FUT8, SMIM36, BRAP, ST6GAL1, PRAF2, RPRD1A, NUCKS1, LYPD1, STAT1, CCDC90B, NELFE, PDIA4, S100A7A, COPE, ATP6V1E1, PHOSPHO2,
KAT6B, ARL6IP5, YWHAH, APH1A, RIC8B, RPL39L, CCT6A, TMEM70, ZNF689, ZNF786, KDM1B, RHOQ, B9D1, HNRNPLL, NME1, DCP1A, SLC25A42, MDFIC, EP300, POLDIP2, CCNT2, PTPA, RALGDS, MOB4, KIF23,
CYP4V2, AVPI1, SH3BP4, TBC1D24, DLGAP4, DNAJC28, DDX47, HELQ, COPS2, ADAT2, COG8, ANKRD40, TBCA, TUBGCP3, KMT5B, CUL9, MBP, HSPD1, KIT, AGPAT2, RPS12, ZUP1, TTLL8, CNTN4, DDX31,
TTC13, DIP2C, SOD2, WASHC2A, CARS2, GSR, ZNF85, DTNA, SNX25, PPA2, EXD2, EFCAB3, ZBTB45, PIK3CG, NSD3, CACNA1D, NDUFAB1, COX10, ZNF512, RBM33, MTG1, ZNF668, TMEM131L, CMC2, SEH1L,
LOXL2, FNDC11, TBC1D4, YDJC, STX18, GPBP1L1, FUOM, RFC5, PSAP, ARMH1, CAMSAP2, NMRK1, NUBPL, UBR1, AKT2, LPCAT4, MCM3, ZNF627, LRP10, BAX, OS9, FBXO28, LZTFL1, HDGF, SLC49A4,
DDX18, MIB1, RAPGEF2, RTBDN, VAV1, C4orf54, TMEM87B, SPRYD4, CSKMT, AK4, HES4, BBS4, AUP1, SMPD1, FAM9B, IFI16, CORO2B, WDFY2, TMEM52B, ID2, ZNF331, EMP1, TIPIN, TMEM102, SPAG9,
SETD1A, HNRNPAB, AGFG2, ERC2, AP1S2, MYOF, GFOD2, TOPBP1, DCTN2, C2orf81, SMARCE1, UFM1, APBB3, NT5C3A, SCAMP3, PPP2CB, HDAC10, ZSWIM7, CIRBP, ITGB1, RPL36, ZNFX1, SLC20A2, MAP1A, TASL,
TRAK1, CYP20A1, IL18RAP, ODAPH, ETS2, MDC1, GLYATL2, IL10RA, FAM228B, SRSF11, FAM193A, AMPD3, CSGALNACT2, CHD2, SLC10A2, MRPL52, TMEM131, TLR9, MRM3, UBE2E1, LRRFIP2, SYT12, EGR2, CDC42SE1, AAGAB,
CCDC51, KRABD4, DNAJB9, RGL1, BAZ1B, ADNP, GLT8D2, BSG, PUS10, IL10, TXNL4A, DENND4C, EIF3K, CCT5, OGFOD2, RBPMS, NFYA, ACOT4, HOXB6, ATP6V1G1, NUP88, NEK4, SSB, DNAH11, COLEC10,
TRAPPC2L, TAF5, IFT22, PLA2G12A, PACSIN1, RUFY3, TPRG1, PEX2, DPP9, PPP1R37, ZBTB37, PAQR8, TRIT1, TNFAIP2, NQO1, SLU7, LRFN4, PDCD1, COXFA4, USP33, RPL38, ADA, MAP3K2, ACSBG2, KCTD9,
PLA1A, EXOC1, EXOSC10, C11orf68, MYO9B, YIPF2, SHOC2, BATF, UBA3, SERP1, MAPK8, CTNNA3, HSPA6, SCAF1, HNRNPR, ZSWIM3, IL6ST, TRAF6, GSE1, UNC50, APLP1, AP1G1, USP2, AP4M1, NAA25,
PRR18, RBM12, ZNF429, SPAG6, ZZZ3, LRRC32, ZBED11, COMMD1, SHANK2, CD79B, SH2D3A, SMAD4, IDI1, NIPBL, TBCB, MTO1, SUGT1, TRAV26-2, BLOC1S6, TSNARE1, DAZL, CLECL1, INO80B-WBP1, GLT8D1, METAP1D,
ARID3A, AK5, LNPK, STX8, CD36, POM121, CLASRP, NOP10, GEM, ST8SIA4, METAP2, IRX4, AKR1D1, HAL, CHD4, DECR2, PCDHGC3, MRAS, JDP2, PRRG1, CENPO, GADD45A, CCDC146, NLRP10, SLCO2A1,
CSHL1, SRGAP1, IPO8, REST, ZNF746, ZNF770, LNX1, RASGEF1B, C21orf91, CHMP3, SLC4A2, SHLD1, IMMP2L, BNC2, LACC1, MTHFS, CSDE1, TUBA1B, CDKN1B, ILDR1, RCAN3, XPOT, NAPG, DCTN6, SCFD2,
H2AC20, TNK2, USP24, H2AC11, TBC1D14, TMEM18, P2RX4, BRPF1, SAMD4A, MRPL34, BRD8, PACC1, NEIL2, GHRHR, BTN2A1, APBA3, DNAAF5, BAIAP3, RPRD2, KLRK1, SYCP2L, GALNT14, PCGF1, RPS16, MACF1,
KATNA1, GSTK1, CYTIP, DLG1, RAB11B, RGCC, BANF1, FEM1B, RHOA, CDK17, RBM38, ZNF732, RAD51B, TTC14, KLHL14, PPM1L, PLCL2, FCRLB, ATXN7L1, SMC2, NCKAP1L, SSR1, SELENOF, RBM20, AICDA,
CD163L1, EXOC3L1, ZC3H7B, PDE4D, SLC22A15, CCNE1, NCEH1, CASP7, ATG16L1, GSN, FERRY3, GLMP, AMZ2, FDX1, ZNF529, LAPTM4B, LINS1, ZBTB38, ANK1, PA2G4, MZT2B, RPN2, TCF4, ATP10A, SPRING,
RAD52, MXD1, RTCA, MYBPC2, DDX60, ANKRD34A, POU2F1, PPP1CC, ZFP91-CNTF, BACE2, STT3A, TYRO3, C6orf89, ZNF239, WDR31, DRD2, PRDM1, DNAJC2, PEA15, FNDC5, PCED1B, RETREG3, ZNF333, ECE2, KLHDC10,
SRC, USPL1, PAFAH2, TMEM68, PRPF31, DZIP1L, ILK, BROX, FPR2, LECT2, RPL22, REXO4, HLA-DMA, EHBP1L1, LSM8, H2BC15, PPIL3, FAHD1, CUEDC1, DNTTIP1, APOBEC3H, ZYG11A, PUM1, IL4I1, PRSS27,
BAG2, PARP8, TSGA10, MCM8, CNIH1, KLRC2, NMI, ZNHIT2, EMX1, RGL2, CUL2, EXTL3, PSMD3, NOL4L, MIER1, CACNA2D1, PHLDB1, ZNF142, CLDN7, NPAS1, IMPDH1, TUBGCP4, ATP6V1C2, POP7, TSN,
BBLN, CDC42SE2, ALDH1A2, TMEM222, VGLL4, SLFN12, ITPKC, LIPH, BBC3, RALGAPB, LARGE1, PDE4B, SDC4, RAB3A, GPAM, RCC1, POU2AF1, NDUFS4, PAWR, ALG10B, SPA17, UFL1, ODF2L, ZBTB34, PUM3,
TSC22D3, PPIB, GID4, SAR1B, ANGPTL1, DNAJC10, FEZ2, FKTN, KLRG1, SYNGR1, CMTM7, SLC9A1, PFKM, DMPK, CFAP210, ARHGAP15, GALNT16, LSP1, C20orf204, RC3H1, TTC4, LFNG, NUDT5, DVL1, ROM1,
TAMALIN, FAXDC2, PCSK4, ZNF408, FGGY, LDLRAD4, NDUFS7, ABL1, MUS81, SNX20, MCUR1, RNF103, MXD3, ZW10, CCNB3, MRPS10, PPP4C, FBXO41, KARS1, BASP1, LRIG1, BPTF, KAT7, NFATC4, APOO,
TAOK3, FAM120AOS, CLPB, DSCC1, ANKRD36, SACM1L, STX2, DNAJC1, FBXL3, CCNDBP1, EIF2D, GCHFR, MKNK2, NDUFB3, HOXC5, HJV, OCEL1, STX4, DNAAF2, PRR5-ARHGAP8, ARL14EPL, SLC24A1, FBXO31, AAR2, ZNF256,
GATAD2B, MAP1LC3B2, ANKRD13C-DT, ZNF414, GABARAP, KLHL5, PHYH, NAT10, CRYBG2, TEPSIN, KANSL1L, DDI2, RPL7L1, OGN, ATG16L2, SLC25A46, FOCAD, MAPKAPK5, MTAP, FAM131C, DQX1, TBC1D22A, PLD3, RANBP1, ATP5ME,
TRAK2, COX7A2L, UBE2F, TOR1A, METTL14, POLR1A, RMI2, RGS12, IGF2BP2, MED14, PJA2, GPR18, LY6E, RAD51D, HEATR5A, CPA4, CLTA, HESX1, SLC27A5, PPM1A, PPIE, LIPA, GLRX, ZNF8, DTD1,
HSPBAP1, NIPSNAP2, MRM1, TNKS, CCNYL1, CRISPLD1, RPS6, TRDV2, USP37, SELENOT, AP2S1, ZDHHC4, ADAM22, SMURF1, TMCO1, IGFN1, RPS28, ZNF184, RND2, MYDGF, ATP10D, GSTO2, NR2F2, CCDC163, CMPK2,
RANBP9, FBXL20, ARMCX5, RBM28, PRRC2A, BEST3, CYB5A, CRACR2A, DGKD, UBXN6, EDEM2, ARHGEF17, ESRRA, ENC1, RPS3A, CDK11A, ERCC6, IFNLR1, ANKUB1, CASZ1, HSP90AB1, CARD16, SP140L, NDUFAF8, MB,
DNAI7, SEPTIN2, NRN1, ZNF321P, PLAGL2, GMPR, GANC, CYP4X1, EIF3E, LAGE3, ELAPOR2, LRP6, KIR3DX1, CFAP410, SPIN2B, ANKRD13C, GALK1, TRAJ10, LARP7, FUZ, MAPRE3, TFR2, LITAF, DPH1, NECAP1,
DTX1, LRRC4, NARS1, NPBWR2, YARS1, SLC25A27, MYO3B, SPN, ASAH1, PMAIP1, EMB, MXD4, SF3B5, MRPL16, TCAF1, EXOC4, PHTF2, TRAJ48, MAP4K3, FBXO11, GNAL, TRAV9-2, MED20, SPCS2, CAPZA2,
AKAP13, ARPP19, COPS4, CNTRL, MED29, SSU72, KMO, PFAS, ZNF696, TRIP11, HPS1, STRC, PRKAG1, TIPE1, ICAM2, GABBR1, PACSIN2, SMIM7, BHLHE40, FAM229B, NANOS3, COX16, KIAA0586, C1orf198, CDH11,
DUSP22, ADA2, SYCN, H1-10, CFAP73, SH3BP2, DLG2, CASP9, PDPN, ELAPOR1, ZNF146, PBX2, LRTOMT, ECPAS, PGBD3, ARV1, ELOVL6, GRHPR, TFIP11, SGTB, TSPOAP1, LTBP3, BTBD7, DHX8, CFAP53,
ZCCHC8, SEMA7A, FBXW8, SP140, CD69, CEP57L1, TLR10, MYLK3, HSD11B1L, GOLPH3L, PRRG4, RIN3, GGPS1, SMIM15, ABCC4, CCT7, WDR37, USP54, TPD52L2, MAPT, TAGLN3, DGKZ, PRCC, SUGCT, GABPB2,
HEXA, PRKD2, DCAF13, NAP1L1, PXYLP1, RPL15, CHFR, GGCT, LTN1, ERC1, BTF3, LYSMD1, CSTF2T, PLPP6, CYS1, CCDC138, SIK2, TTC7A, CYSLTR1, SFXN4, CASC3, UBA5, CLN3, SRBD1, ARID5B,
PHF8, TOR2A, ATM, CCDC28A-AS1, DCTPP1, EML1, MZT2A, GPR82, STX3, SEC22C, FRMD6, TRIM41, PPP1R8, TP53, GTPBP3, CENPL, HSH2D, SCN2A, RFX3, METTL2B, DTX3L, TMC8, ZNF548, CDK2AP1, CLIC4,
XPO6, TSTD3P, PCNX1, PEX5, C6orf120, SAC3D1, STRA6, R3HCC1, BTNL8, FAM222A, SPRY4, PEMT, CCDC80, ABR, TBC1D23, TRIM54, SH2B1, ARSG, LRRC23, HPS5, CASP6, WDR70, IRF5, GNL3, GVQW3,
YTHDF3, C5orf63, PIP4K2B, CKLF-CMTM1, LIG4, USP7, PHF19, TXNDC9, SEMA4B, C12orf60, CAV1, RCBTB2, UBAC2, WDR47, ACVR1C, CNGA4, FCHO1, TBCC, AAAS, SYT16, UBE2B, UROS, TECPR2, CYB5D2, PI4KB,
TMEM230, DCTN5, KCNC3, COMMD5, KIZ, SLC75A1, WDR38, EGLN2, DCUN1D2, RNF126, RRP15, SCAMP4, PSMC3IP, TTC38, UBA2, MTFR1, RANGAP1, MBD5, CAB39L, LRRC58, KCNN3, QPCTL, RRAGC, ACTN1, TIAM1,
PDK1, TOM1, RAD9A, HARBI1, STX11, VTN, LZTS2, NOP16, POC1B-GALNT4, PRKACB, RIBC1, OSCP1, FOXK2, C5orf15, NSUN7, RPAP3, BRI3, SELENOP, MLKL, ATP11A, OCIAD1, HECTD1, PSMC2, HNRNPC, HSF1,
TBC1D9, VPS26C, NME7, AMN, LIMA1, PRPF39, GEN1, EXOSC8, DHTKD1, NDUFA9, TRAPPC2B, PRIM2, UBE2W, MARK1, EMC1, SOWAHA, ODAD1, PPP3CB, SMARCC1, THAP12, NAMPT, CSTF2, LEPROT, EPDR1, TCF7
